Organism: Sus scrofa
Source: Gene Ontology annotations
Aspect: biological process
Evidence codes: IEA electronic annotation

Genes annotated directly (2):
- STAP1 (signal transducing adaptor family member 1): involved in, IEA
- TREM2 (triggering receptor expressed on myeloid cells 2): involved in, IEA

GO term: negative regulation of macrophage colony-stimulating factor signaling pathway
Any process that stops, prevents or reduces the frequency, rate or extent of macrophage colony-stimulating factor signaling pathway.
Identifier: GO:1902227
Synonyms: down regulation of M-CSF signaling pathway; down regulation of macrophage colony-stimulating factor signaling pathway; down regulation of macrophage colony-stimulating factor signalling pathway; down-regulation of M-CSF signaling pathway; down-regulation of macrophage colony-stimulating factor signaling pathway; down-regulation of macrophage colony-stimulating factor signalling pathway
Parent terms: is a negative regulation of cytokine-mediated signaling pathway; is a regulation of macrophage colony-stimulating factor signaling pathway
Regulates: negatively regulates macrophage colony-stimulating factor signaling pathway
